# Fibroblast Heart Mouse

Organism: Mus musculus
Source: Enrichr library CellMarker 2024
Set type: marker genes of a cell type
Resource: http://bio-bigdata.hrbmu.edu.cn/CellMarker/

Genes (28):
- Atxn1 (ataxin 1)
- Bgn (biglycan)
- Ckap4 (cytoskeleton-associated protein 4)
- Col1a1 (collagen, type I, alpha 1)
- Col1a2 (collagen, type I, alpha 2)
- Col3a1 (collagen, type III, alpha 1)
- Comp (cartilage oligomeric matrix protein)
- Cthrc1 (collagen triple helix repeat containing 1)
- Dcn (decorin)
- Ddah1 (dimethylarginine dimethylaminohydrolase 1)
- Ddr2 (discoidin domain receptor family, member 2)
- Fbln2 (fibulin 2)
- Fmod (fibromodulin)
- Fn1 (fibronectin 1)
- Fstl1 (follistatin-like 1)
- Gsn (gelsolin)
- Lox (lysyl oxidase)
- Mmp2 (matrix metallopeptidase 2)
- P4hb (prolyl 4-hydroxylase, beta polypeptide)
- Pdgfra (platelet derived growth factor receptor, alpha polypeptide)
- Postn (periostin, osteoblast specific factor)
- Ptn (pleiotrophin)
- Sparc (secreted acidic cysteine rich glycoprotein)
- Spon2 (spondin 2, extracellular matrix protein)
- Tcf21 (transcription factor 21)
- Thy1 (thymus cell antigen 1, theta)
- Tnnt2 (troponin T2, cardiac)
- Vim (vimentin)
